Organism: Homo sapiens
Source: Harmonizome dataset CTD Gene-Disease Associations
Set type: disease
Association: gene-disease associations by manual literature curation
Measurement: association by literature curation

Genes (496):
SLC4A10 TNF BCL2 CASP3 AGT FOS JUN IL1B BAX ABCB1 SOD2 CASP8 IFNG IL6 CYP3A4 ICAM1 MMP3 REN ALB CAT CCL2 MMP13 CXCL8 VEGFA TGFB1
CALCA CYBB NOS2 MYC JUNB PLAT NPY HSPB1 PTGS2 CASP9 NFKBIA CDKN1A FN1 HSPD1 TGFBR2 EGR1 STAT3 NGF SLC2A1 RELA IGF1 G6PD ABCC3 DDIT3 CX3CL1
ME1 NOS3 MMP2 ALDH1A1 AKT1 DNASE1 CYP1A2 COL1A1 NOX4 NFKB1 CYP1A1 BCL2L1 CYP26C1 IL10 CCND1 IL1A VCAN INS CCL5 POMC GLUL GSK3B CXCL1 TP53 SPP1
MMP9 TLR4 APOE UCP1 RXRG HMOX1 MAP2K2 TXN ANGPTL4 CASP7 FOSL2 KRT8 TFRC TGFBR1 SLC30A1 ODC1 CYP1B1 HSPA5 MAPK3 ABCC2 MAPK1 ID2 UGT1A6 CYCS CCL3
APP UCP2 SOD1 GUCY1B1 AIFM1 GSTP1 GABRG2 FAS CASP1 NKX2-1 NOS1 CYP2E1 PGD BDNF MPO FDFT1 CREB1 GABRB3 GPX1 ABCA1 PPARA TRH HBEGF SLC22A2 NDRG2
EGFR IL4 CCN2 SLC27A2 GAPDH TTLL11 BAD BIRC5 PTK2 CYBA GSR RAC1 XDH CLU FGF2 SCD SDC4 MCL1 NR3C1 CRH SLC12A3 PFKFB3 ADAMTS1 ETFDH PPP1R15A
EDNRB SLC22A7 VCAM1 NPR1 BAK1 EIF4EBP1 RB1 TNFSF10 SOCS2 CNR1 POR NUPR1 CRYAB XBP1 GTF2H3 ACP6 TRIB3 PTGS1 HIF1A NR1I2 NPY1R IGF1R TGFB3 ACLY KLF9
ELMOD3 IL2 S100A4 RAMP2 IL12B ABCB11 CKB EDN1 TRIM36 COL1A2 LAMC1 BTG1 PDLIM7 UGT1A1 WTAP ACOX2 GFAP B2M MSMO1 ABCC4 CYP2C9 HPGD ARHGAP45 MT1A SLCO4C1
TRPM6 NR2F1 RHOB RXRA NINJ1 DEPP1 PPARG RRP1B ULK2 FKBP5 FOSB HMGCS2 CTSL TNFRSF1A SLC22A6 CTNNB1 PLTP EGR2 PDK4 GEM IRF1 TIMP1 MAP2K1 PRNP G6PC1
HSPA8 MAPK8 MMP1 FBLIM1 IFNGR1 HMOX2 CEBPD APOA1 RAD17 GADD45A BNIP3 MAFF CDKN1B AHR GJA1 CASP6 ADIPOR2 VIM PRKCB S100A8 TNFRSF11B ITGB1 CYP3A7 FGF21 RGS8
LPIN1 EPHX2 THBS1 BBC3 CEBPB JAK2 TGFA RORA XIAP SLC2A5 ACACA NES MAPK4 BCL2L11 PER1 E2F8 DUSP1 GH1 ASNS PARP1 PIR CFLAR GRB7 ZFAND5 DBI
GSTM1 CDH1 TAC1 LPL HDC AFP CYP3A5 COL3A1 PTGDS CXCL10 ANXA4 ABCC6 UGT3A1 ARL4C PAX3 CYP2B6 HSP90B1 CCNE1 SERPINB1 BID NFKBIB SPHK1 MMP7 NCF1 PDIA6
CAPN2 AACS IKBKB PCK1 ATF6 PLG TEF PLAUR CTSB LCN2 GATA3 NR1D1 PHIP KCTD12 BTG2 HMGCS1 ATF4 DDX31 PDE6A RAB35 CDK2 SLC16A7 GSTO1 HADH CAV1
GABRA4 ECH1 CDC42 MAPK14 PPM1B BAG3 PDYN PDK1 CD44 JAK1 ACSF3 FABP4 DPYSL3 KCNK1 PLD1 BBOX1 MEOX2 VGF MGLL NQO1 INPP5F CCPG1 ALDH2 CYP26A1 ST13
SYK ATP1A1 HSF1 ABCC1 CYP27A1 HLA-F PEF1 TMEM108 HNF4A PDHB CMBL OGA SPSB1 BHLHE40 LIF GCG GAD1 ELOVL6 ADA2 FOXO1 OTC SMPD1 MTA2 NAALAD2 ADCK2
LYPD6 COL4A2 IL10RA SUCLG1 GINS1 KDR SRGN LAMB1 DHRS7B ZDHHC23 AP3S2 CELF2 PGRMC1 NBN HSPB9 RETSAT GPAT3 VDAC2 GRIN2A GSTM2 SFTPC DCXR ISYNA1 CDKN1C INSR
FMO1 INHBA PIGA RTCA RNF152 PLCXD1 SLC75A1 SYT13 IVNS1ABP TAGLN SLC16A1 SLC4A4 ALAS1 GNAS FXR2 MRPL50 GDF11 PTGIS CD36 SLC2A2 NTRK1 MAP1B TRAF2 USP2 GDF15
IL5 IL18 TOP2A ACBD5 PABIR2 HPS1 NOP16 CUBN RAB43 TOB1 IGFBP5 GADD45G CYP2C19 S100A9 SPARC SERPINA3 FBLN1 G6PC3 CES2 TRIP6 PPARD NOX1 RAB38 NRDC COL5A2
ACTG2 NPPA PDGFRB SERPING1 MCAM MFSD1 NRAP GNAI2 SMOX GTPBP1 PRR16 SREBF1 SFTPB BACE1 TGM1 GABRA1 SLC39A8 PLA2G4A RUNX2 HTRA1 DNAJC15 QTMAN SDAD1 NAV1 PENK
PPARGC1A TIMP3 KRT17 HSD11B2 COL11A1 RHOA SUMF1 SPRR1B SLC6A18 LYPLAL1 PHKA2 DNM1 MRPS12 ARNT SERPINE1 CDK4 CHUK TRHR TH ACACB LYN

Gene list: Intracranial Hypertension
Link: http://ctdbase.org/detail.go?type=disease&acc=MESH:D019586
